# regulation of cell cycle arrest

Organism: Danio rerio
Source: FishEnrichr library Phenotype GeneRIF Predicted zscore
Set type: genes predicted for the term from their co-expression with genes already linked to it

Genes (86):
ak2, alcamb, aldh8a1, anxa4, cap1, cdkn1ca, cdx1a, cdx4, cebp1, cers2b, cfl1l, cxcl12b, cxcr4b, cyp26c1, cyp2aa9, dld, dlx3b, dpy30, efemp2a, entpd1, erg, etsrp, fgf4, fgf8a, frem1b,
gar1, gli2a, gpr84, greb1, her1, her11, her8a, hes3, hoxb1a, hoxc9a, hoxd4a, id3, irx7, lama1, lamb1a, mespba, mmp25b, mpx, msgn1, mxtx2, myf5, naca, neurog1, nkx2.7, nme2b.1,
nog1, nop10, npsn, olig4, pak2a, pax3a, pax3b, pitx3, plod1a, pmm2, prickle1a, rab1ab, rac2, rax, ripply1, rpl22, rpl36, rps19, scinlb, sec31a, selp, serpinh1b, smo, snai1b, sox21a,
spi1b, sulf1, tbx16l, tmsb4x, tnfrsf1a, unc45b, wasb, wnt3a, wnt5b, zbtb16a, znfl1
